# anpep

Organism: Homo sapiens
Source: Harmonizome dataset GeneRIF Biological Term Annotations
Set type: biological term
Association: gene-biological term associations from literature-supported statements describing functions of genes
Measurement: association by literature curation

alanyl (membrane) aminopeptidase. Aminopeptidase N is located in the small-intestinal and renal microvillar membrane, and also in other plasma membranes. In the small intestine aminopeptidase N plays a role in the final digestion of peptides generated from hydrolysis of proteins by gastric and pancreatic proteases. Its function in proximal tubular epithelial cells and other cell types is less clear. The large extracellular carboxyterminal domain contains a pentapeptide consensus sequence characteristic of members of the zinc-binding metalloproteinase superfamily. Sequence comparisons with known enzymes of this class showed that CD13 and aminopeptidase N are identical. The latter enzyme was thought to be involved in the metabolism of regulatory peptides by diverse cell types, including small intestinal and renal tubular epithelial cells, macrophages, granulocytes, and synaptic membranes from the CNS. Human aminopeptidase N is a receptor for one strain of human coronavirus that is an important cause of upper respiratory tract infections. Defects in this gene appear to be a cause of various types of leukemia or lymphoma. [provided by RefSeq, Jul 2008] (NCBI Entrez Gene Database, 290)

Genes (3):
ANPEP RFC1 SCN1A
